# mitochondrion organization

Organism: Canis lupus familiaris
Source: Gene Ontology annotations
Aspect: biological process
Evidence codes: IBA biological aspect of ancestor; IEA electronic annotation; ISS sequence or structural similarity

A process that is carried out at the cellular level which results in the assembly, arrangement of constituent parts, or disassembly of a mitochondrion; includes mitochondrial morphogenesis and distribution, and replication of the mitochondrial genome as well as synthesis of new mitochondrial components.

Genes annotated directly (7):
- MSTO1 (misato mitochondrial distribution and morphology regulator 1): involved in, IEA; IBA
- CHCHD2 (coiled-coil-helix-coiled-coil-helix domain containing 2): involved in, IEA; IBA
- CEP89 (centrosomal protein 89): involved in, IEA; IBA
- VPS13A (vacuolar protein sorting 13 homolog A): involved in, IBA
- LETM1 (leucine zipper and EF-hand containing transmembrane protein 1): involved in, IBA
- LETM2 (leucine zipper and EF-hand containing transmembrane protein 2): involved in, IBA
- CAV2 (caveolin 2): involved in, ISS

Genes annotated directly: involved in, IEA (46):
- ADCK1 (aarF domain containing kinase 1)
- AFG1L (AFG1 like ATPase)
- BCS1L (BCS1 homolog, ubiquinol-cytochrome c reductase complex chaperone)
- CHCHD10 (coiled-coil-helix-coiled-coil-helix domain containing 10)
- CLUH (clustered mitochondria homolog)
- DNAJA3 (DnaJ heat shock protein family (Hsp40) member A3)
- EDN1 (endothelin 1)
- EDNRA (endothelin receptor type A)
- FANCG (FA complementation group G)
- FIS1 (fission, mitochondrial 1)
- GABPB1 (GA binding protein transcription factor subunit beta 1)
- GSK3B (glycogen synthase kinase 3 beta)
- HSD17B10 (hydroxysteroid 17-beta dehydrogenase 10)
- HTRA2 (HtrA serine peptidase 2)
- LETMD1 (LETM1 domain containing 1)
- LIG3 (DNA ligase 3)
- LRRK2 (leucine rich repeat kinase 2)
- MARCKS (myristoylated alanine rich protein kinase C substrate)
- MFN1 (mitofusin 1)
- MFN2 (mitofusin 2)
- MIEF1 (mitochondrial elongation factor 1)
- MTCH2 (mitochondrial carrier 2)
- MTFR2 (mitochondrial fission regulator 2)
- MTX1 (metaxin 1)
- MTX2 (metaxin 2)
- MTX3 (metaxin 3)
- MYH14 (myosin heavy chain 14)
- NOA1 (nitric oxide associated 1)
- OPA1 (OPA1 mitochondrial dynamin like GTPase)
- PHB2 (prohibitin 2)
- PINK1 (PTEN induced kinase 1)
- PLEC (plectin)
- PNPT1 (polyribonucleotide nucleotidyltransferase 1)
- PPARGC1A (PPARG coactivator 1 alpha)
- PYROXD2 (pyridine nucleotide-disulphide oxidoreductase domain 2)
- RAB29 (RAB29, member RAS oncogene family)
- RAB32 (RAB32, member RAS oncogene family)
- RHOT1 (ras homolog family member T1)
- SLC25A33 (solute carrier family 25 member 33)
- SLC25A46 (solute carrier family 25 member 46)
- SUPV3L1 (Suv3 like RNA helicase)
- TERT (telomerase reverse transcriptase)
- TMEM11 (transmembrane protein 11)
- VPS54 (VPS54 subunit of GARP complex)
- WASF1 (WASP family member 1)
- WDR81 (WD repeat domain 81)

Genes annotated directly: involved in, IBA; IEA (9):
- LONP1 (lon peptidase 1, mitochondrial)
- STOML2 (stomatin like 2)
- PHB1 (prohibitin 1)
- ATAD3A (ATPase family AAA domain containing 3A)
- PTCD2 (pentatricopeptide repeat domain 2)
- A0A8I3RW08
- VPS13C (vacuolar protein sorting 13 homolog C)
- A0A8I3MN14
- YME1L1 (YME1 like 1 ATPase)

Further genes annotated to more specific terms (190):
A0A8I3MAL8, A0A8I3MH97, A0A8I3MHY8, A0A8I3MKK5, A0A8I3MLJ4, A0A8I3MRG3, A0A8I3MVR8, A0A8I3N3U1, A0A8I3NF47, A0A8I3NJ75, A0A8I3NJN4, A0A8I3NPM4, A0A8I3NRQ5, A0A8I3NSN2, A0A8I3NVJ4, A0A8I3P0U7, A0A8I3P1Q5, A0A8I3P6Z7, A0A8I3PDM7, A0A8I3PDY2, A0A8I3PVH6, A0A8I3PWE7, A0A8I3Q4Z2, A0A8I3Q5E4, A0A8I3Q729,
A0A8I3QT53, A0A8I3RX57, A0A8I3S1K0, A0A8I3SCM9, ACAA2, AGK, AIFM1, AIFM2, APOOL, ATF2, ATG3, ATP23, ATP5F1D, ATPAF1, ATPAF2, BAD, BAK1, BAX, BBC3, BCL2, BCL2A1, BCL2L1, BCL2L2, BID, BIK,
BLOC1S2, BNIP3, BNIP3L, BOK, CCAR2, CCDC56, CHCHD3, CHCHD4, CHCHD7, CMC1, COA1, COA4, COA7, COA8, COX11, COX16, COX17, COX18, COX20, COX7A1, COX7A2, COX7A2L, DMAC1, DMAC2, DNAJC11,
DNM1L, ECSIT, ERBB4, FASTKD3, FMC1, FOXRED1, FUNDC1, GDAP1, GGCT, GHITM, HIGD1B, HIGD1C, HIGD2A, HSF4, HSPD1, IFI27L2, IFI6, IMMT, LMNB2, LOC100684432, LOC100688040, LOC102152929, LOC106559685, LOC119863903, LOC119868890,
LOC119870656, LOC119877695, LOC119878191, LOC611528, LYRM2, LYRM7, MAIP1, MCL1, MFF, MICOS13, MIGA1, MIGA2, MIMS1, MTFP1, MTFR1, MTFR1L, MTLN, NAIF1, ND1, ND2, ND4, ND5, ND6, NDUFA13, NDUFA6,
NDUFAF1, NDUFAF2, NDUFAF3, NDUFAF4, NDUFAF5, NDUFAF6, NDUFAF7, NDUFAF8, NDUFB2, NDUFB3, NDUFS1, NDUFS2, NDUFS4, NDUFS5, NDUFS7, NDUFS8, NEXN, NUBPL, OCIAD2, OXA1L, PARL, PISD, PLD6, PLSCR3, PMAIP1,
PRELID3B, PTPMT1, RAB5IF, RCC1L, ROMO1, SAMM50, SCO1, SCO2, SDHAF1, SDHAF2, SDHAF4, SIRT3, SMIM20, SPATA18, SPATA19, STARD7, STPG1, SURF1, TAFAZZIN, TIMM10, TIMM10B, TIMM21, TIMM22, TIMM29, TIMM50,
TIMM9, TIMMDC1, TMEM126A, TMEM126B, TMEM223, TOMM70, TTC19, UCP2, UQCC1, UQCC2, UQCC3, UQCC4, UQCC6, USP30, VPS35

Identifier: GO:0007005
Synonyms: mitochondria organization; mitochondrial biogenesis; mitochondrial organization; mitochondrion biogenesis; mitochondrion organisation
Parent terms: is a organelle organization
Child terms with annotated genes: mitochondrial fission (14); mitochondrial membrane organization (43); mitochondrial fusion (18); apoptotic mitochondrial changes (40); sperm mitochondrion organization (1); mitochondrial respiratory chain complex assembly (105); mitochondrial protein catabolic process (5); mitochondrial respirasome assembly (16)
